# LINC01165

Organism: Homo sapiens
Source: Enrichr library lncHUB lncRNA Co-Expression
Set type: genes whose expression correlates most with the named gene across public RNA-seq samples
Resource: https://amp.pharm.mssm.edu/lnchub/

Genes (100):
ACCSL, ADCK1, AGPAT1, ALX1, ARL2, ARL2-SNX15, ASB11, BRF1, C10orf90, C12orf76, C16orf96, CA14, CABLES1, CAND2, CAPN3, CCDC140, CLCN7, CRTAC1, CRTAP, DET1, DIPK1B, DIRAS1, DPYSL4, ELFN1, EXOC3,
EXTL1, FAM53B, FFAR3, FLYWCH1, FNDC10, FZD9, GAPDHS, GPR143, GPR161, GPR42, GPSM1, HDAC5, HSPB2, HSPB2-C11orf52, INPP5A, IP6K1, ITPKB, KCNG2, KDM4D, KIAA1614, KLHL30, LGI3, LRRN4CL, LZTS2, MAP2K5,
MGAT5B, MLANA, MTA1, NANOS1, NCKAP5L, NOX5, OCA2, PACS2, PAX3, PIP4K2A, PKNOX2, PLPP7, PNMA3, PNMA6A, PPP1R3F, RAB3IL1, RADIL, RASGRP3, RGS20, RILPL1, RTTN, SCARF2, SGCD, SLC27A1, SLC6A17,
SLC7A4, SNHG32, SNX8, SOX1, SOX10, SYDE1, TBC1D16, TECPR2, TEX22, TMEM200C, TMEM201, TMEM240, TRAPPC9, TRO, TSPAN10, TTC7B, TYRO3, USP11, USP51, WTIP, ZNF358, ZNF362, ZNF425, ZNF517, ZNF843
